# Fine Tremor

Organism: Homo sapiens
Source: Harmonizome dataset DisGeNET Gene-Phenotype Associations
Set type: phenotype
Association: gene-phenotype associations curated from genetic association studies
Measurement: genetic association by data aggregation from genome-wide association and other genetic association studies

Genes (9):
ACHE CYP2D6 ADORA2A ATP7A ADRB2 CHRM4 TRH HTR1A SCN8A

Link: https://www.disgenet.org/browser/0/1/0/C0234373
